Disease: hemolytic disease of the fetus
Species: Rattus norvegicus
Database: Alliance of Genome Resources disease annotations
Description: A microcytic anemia that is characterized by Rho(D) incompatibility, which may develop when a woman with Rh-negative blood is impregnated by an individual with Rh-positive blood and conceives a fetus with Rh-positive blood, sometimes resulting in hemolysis.
Identifier: DOID:1098
Synonyms: alloimmune HDFN; EF - erythroblastosis foetalis; Erythroblastosis Fetali; Erythroblastosis Fetalis; fetal erythroblastosis; haemolytic disease due to rhesus isoimmunisation
Parent terms: is a microcytic anemia; is a immune system disease; is a Fetal Diseases; is a Infant, Newborn, Diseases
Child terms with annotated genes: Hydrops Fetalis (4)
Evidence codes: IEA electronic annotation

Associated genes (2):
- Fcgr2a (Fc gamma receptor 2A): implicated via orthology, IEA based on FCGR2A (Hsa)
- Fcgr2al1 (Fc gamma receptor 2A like 1): implicated via orthology, IEA based on FCGR2A (Hsa)

Further genes annotated to more specific terms (4):
- Ephb4 (EPH receptor B4)
- Lbr (lamin B receptor)
- Mdfic (MyoD family inhibitor domain containing)
- Piezo1 (piezo-type mechanosensitive ion channel component 1)
